Set: transforming growth factor beta receptor signaling pathway involved in regulation of multicellular organism growth (GO:1901048)
Species: Caenorhabditis elegans
Database: WormEnrichr library Coexpression Predicted GO Biological Process 2018
Set type: genes predicted for the term from their co-expression with genes already linked to it

Genes (150):
aat-2, aat-3, abl-1, acn-1, acy-3, afd-1, ajm-1, alg-1, apa-2, apl-1, asd-2, atgp-1, bicd-1, blmp-1, C14B9.2, C17H11.6, C18B12.4, cam-1, cdh-3, ced-11, ceh-20, ceh-6, cgef-1, chd-3, chw-1,
coh-1, col-76, crb-1, cst-1, cst-2, cwn-1, cwn-2, daf-1, daf-19, daf-3, ddr-1, dep-1, dgn-1, dkf-1, dlg-1, dpy-2, dpy-23, dre-1, dsh-1, dyc-1, dys-1, ebax-1, efn-2, egl-44, elks-1,
elt-3, elt-6, etr-1, exc-7, F14B4.1, F43B10.1, F47G4.4, frm-2, frm-3, gap-2, gid-2, gldi-7, grdn-1, ham-2, hlb-1, hsp-3, hst-3.2, ina-1, jac-1, jmjd-3.1, K11G12.6, kal-1, kin-20, klc-2, ksr-1,
ldb-1, let-4, let-413, let-653, let-756, lgl-1, lin-17, lin-39, lrch-1, lrk-1, mab-20, madd-2, madf-5, magi-1, mec-8, mig-10, mig-15, myrf-1, myrf-2, nhr-25, nsy-1, nsy-4, pat-3, pdi-2, peb-1,
pha-4, plr-1, plx-2, pry-1, ptp-3, ptrn-1, R03E9.2, rei-2, rgl-1, sax-3, sdn-1, sec-16A.2, sem-4, set-30, shn-1, sli-1, slo-1, smp-1, snf-1, soc-2, sor-1, spc-1, sup-12, sup-37, syd-2,
syg-1, syg-2, T04B8.5, tag-343, ten-1, toca-1, tol-1, ttx-1, uig-1, unc-112, unc-44, unc-5, unc-53, unc-6, unc-70, unc-73, unc-83, unc-84, vab-3, vab-9, vav-1, Y67D8C.9, zag-1, ZC190.4, zoo-1
